Organism: Mus musculus
Source: Mouse Genome Informatics, Mammalian Phenotype annotations of single-gene genotypes

Genes whose perturbation gives this phenotype (2):
- Pemt (phosphatidylethanolamine N-methyltransferase): Pemt<tm1J>/Pemt<tm1J> PMID:12482759
- Apoe (apolipoprotein E): Apoe<tm1Unc>/Apoe<tm1Unc> PMID:11726538

Phenotype: decreased circulating homocysteine level
reduced amount in the blood of sulfur-containing alpha-amino acid found in the plasma; blood levels are regulated by folic acid, vitamin B6 and vitamin B12
Identifier: MP:0012334
Synonyms: decreased blood serum homocysteine level; hypohomocysteinemia; reduced blood serum homocysteine level; reduced circulating homocysteine level
Parent terms: is a abnormal circulating homocysteine level; is a decreased circulating amino acid level
